# IKZF1

Organism: Homo sapiens
Source: miEAA, TransmiR Transcription factors precursor

microRNAs (123):
hsa-mir-5191, hsa-mir-711, hsa-mir-492, hsa-mir-548d-1, hsa-mir-7852, hsa-mir-5572, hsa-let-7g, hsa-mir-4680, hsa-mir-1266, hsa-mir-3186, hsa-mir-6785, hsa-mir-6125, hsa-mir-146a, hsa-mir-4761, hsa-mir-3183, hsa-mir-6866, hsa-mir-1537, hsa-mir-6079, hsa-mir-6774, hsa-mir-6772, hsa-mir-624, hsa-mir-3142, hsa-mir-3648-2, hsa-mir-548z, hsa-mir-548h-2,
hsa-mir-4688, hsa-mir-6819, hsa-mir-4278, hsa-mir-320a, hsa-mir-3151, hsa-mir-6766, hsa-mir-8064, hsa-mir-4422, hsa-mir-3192, hsa-mir-3649, hsa-mir-7850, hsa-mir-612, hsa-mir-3155b, hsa-mir-1180, hsa-mir-3943, hsa-mir-4260, hsa-mir-4655, hsa-mir-7109, hsa-mir-3680-1, hsa-mir-1260b, hsa-mir-3686, hsa-mir-4672, hsa-mir-650, hsa-mir-1306, hsa-mir-3621,
hsa-mir-4457, hsa-mir-128-1, hsa-mir-126, hsa-mir-5003, hsa-mir-151a, hsa-mir-619, hsa-mir-28, hsa-mir-3198-2, hsa-mir-548j, hsa-mir-21, hsa-mir-3166, hsa-mir-6731, hsa-mir-625, hsa-mir-10a, hsa-mir-4493, hsa-mir-4640, hsa-mir-6869, hsa-mir-223, hsa-mir-3918, hsa-mir-4710, hsa-mir-548s, hsa-mir-6797, hsa-mir-4736, hsa-mir-139, hsa-mir-766,
hsa-mir-6516, hsa-mir-4485, hsa-mir-4526, hsa-mir-3175, hsa-mir-6755, hsa-mir-4448, hsa-mir-6888, hsa-mir-1284, hsa-mir-6798, hsa-mir-4496, hsa-mir-1273h, hsa-mir-5584, hsa-mir-5194, hsa-mir-6880, hsa-mir-3155a, hsa-mir-10396a, hsa-mir-330, hsa-mir-6840, hsa-mir-4753, hsa-mir-4265, hsa-mir-12136, hsa-mir-6740, hsa-mir-4751, hsa-mir-3908, hsa-mir-6814,
hsa-mir-5087, hsa-mir-5703, hsa-mir-2116, hsa-mir-616, hsa-mir-5193, hsa-mir-3680-2, hsa-mir-4521, hsa-mir-320e, hsa-mir-3618, hsa-mir-4257, hsa-mir-2861, hsa-mir-4420, hsa-mir-585, hsa-mir-4316, hsa-mir-2114, hsa-mir-3960, hsa-mir-5190, hsa-mir-4425, hsa-mir-4799, hsa-mir-4270, hsa-mir-3934, hsa-mir-6863, hsa-mir-6719
